# Leukemia-Lymphoma, T-Cell, Acute, HTLV-I-Associated

Organism: Homo sapiens
Source: Harmonizome dataset HuGE Navigator Gene-Phenotype Associations
Set type: phenotype
Association: gene-phenotype associations by automated GWAS curation
Measurement: genetic association by text-mining

Genes (11):
- HLA-A (major histocompatibility complex, class I, A)
- TNFRSF1B (TNF receptor superfamily member 1B)
- TNF (tumor necrosis factor)
- TNFRSF1A (TNF receptor superfamily member 1A)
- HLA-B (major histocompatibility complex, class I, B)
- CYP1A1 (cytochrome P450 family 1 subfamily A member 1)
- GSTT1 (glutathione S-transferase theta 1)
- BCL2 (BCL2 apoptosis regulator)
- GSTM1 (glutathione S-transferase mu 1)
- HLA-DRB1 (major histocompatibility complex, class II, DR beta 1)
- LTA (lymphotoxin alpha)
